# adult

Organism: Drosophila melanogaster
Source: FlyEnrichr library Anatomy GeneRIF
Set type: genes linked to the term through PubMed papers that mention both

Genes (101):
- stg (string)
- Ir25a (Ionotropic receptor 25a)
- G9a (G9a)
- foxo (forkhead box, sub-group O)
- shakB (shaking B)
- mir-1 (mir-1 stem loop)
- Su(H) (Suppressor of Hairless)
- ara (araucan)
- Pi3K92E (Phosphatidylinositol 3-kinase 92E)
- gl (glass)
- oc (ocelliless)
- sdk (sidekick)
- put (punt)
- amx (almondex)
- trr (trithorax-related)
- Rok (Rho kinase)
- Cyp301a1 (Cytochrome P450 301a1)
- nab (nab)
- FRG1 (FSHD region gene 1)
- Nep3 (Neprilysin 3)
- Xbp1 (X box binding protein-1)
- Marcal1 (Marcal1)
- Rab23 (Rab23)
- zip (zipper)
- sd (scalloped)
- Nep1 (Neprilysin 1)
- elB (elbow B)
- Nep4 (Neprilysin 4)
- noc (no ocelli)
- Gr2a (Gustatory receptor 2a)
- spg (sponge)
- Nep2 (Neprilysin 2)
- mirr (mirror)
- zfh2 (Zn finger homeodomain 2)
- mei-41 (meiotic 41)
- sano (serrano)
- drl (derailed)
- e (ebony)
- 192347
- Lar (Leukocyte-antigen-related-like)
- pod1 (pod1 coronin)
- Fer2 (48 related 2)
- Egfr (Epidermal growth factor receptor)
- Acp65Aa (Adult cuticle protein 65Aa)
- Sod2 (Superoxide dismutase 2 (Mn))
- tant (tantalus)
- br (broad)
- Fmr1 (Fragile X messenger ribonucleoprotein 1)
- sqz (squeeze)
- Pkn (Protein kinase N)
- Arc1 (Activity-regulated cytoskeleton associated protein 1)
- Fhos (Formin homology 2 domain containing)
- en (engrailed)
- CycE (Cyclin E)
- yki (yorkie)
- Doc1 (Dorsocross1)
- glob1 (globin 1)
- AGO1 (Argonaute-1)
- org-1 (optomotor-blind-related-gene-1)
- Duox (Dual oxidase)
- btl (breathless)
- hb (hunchback)
- exex (extra-extra)
- Acer (Angiotensin-converting enzyme-related)
- Nedd4 (Nedd4)
- ci (cubitus interruptus)
- Doc2 (Dorsocross2)
- Rbfox1 (RNA-binding Fox protein 1)
- SPARC (Secreted protein, acidic, cysteine-rich)
- Ir93a (Ionotropic receptor 93a)
- Delta (delta)
- cry (cryptochrome)
- bi (bifid)
- toy (twin of eyeless)
- Cyp6g1 (Cytochrome P450 6g1)
- drd (drop dead)
- up (upheld)
- mop (myopic)
- Ptp69D (Protein tyrosine phosphatase 69D)
- ds (dachsous)
- bnl (branchless)
- nmo (nemo)
- ninaE (neither inactivation nor afterpotential E)
- Galk (Galactokinase)
- pk (prickle)
- tn (thin)
- bw (brown)
- NLaz (Neural Lazarillo)
- Pph13 (PvuII-PstI homology 13)
- Doc3 (Dorsocross3)
- lov (jim lovell)
- Scr (Sex combs reduced)
- Wnt5 (Wnt oncogene analog 5)
- Myc (Myc)
- Lk (Leucokinin)
- resilin (resilin)
- Mmp1 (Matrix metalloproteinase 1)
- ct (cut)
- Rap1 (Rap1 GTPase)
- hh (hedgehog)
- Hr38 (Hormone receptor-like in 38)
